# negative regulation of miRNA transcription (GO:1902894)

Organism: Homo sapiens
Source: miEAA, GO Annotations indirect mature

microRNAs (575):
hsa-miR-491-5p, hsa-miR-3134, hsa-miR-27a-5p, hsa-miR-106b-5p, hsa-miR-6769b-5p, hsa-miR-6857-5p, hsa-miR-6884-5p, hsa-miR-7844-5p, hsa-miR-3689a-3p, hsa-miR-6871-5p, hsa-miR-892c-3p, hsa-miR-206, hsa-miR-519c-3p, hsa-miR-30e-3p, hsa-miR-3178, hsa-miR-3915, hsa-miR-520a-3p, hsa-miR-18b-5p, hsa-miR-26a-5p, hsa-miR-505-3p, hsa-let-7g-5p, hsa-miR-940, hsa-miR-3529-5p, hsa-miR-548am-3p, hsa-miR-4742-5p,
hsa-miR-20b-5p, hsa-miR-4290, hsa-miR-378b, hsa-miR-548x-5p, hsa-miR-520b-3p, hsa-miR-122-5p, hsa-miR-100-5p, hsa-miR-129-5p, hsa-miR-146b-3p, hsa-miR-4802-5p, hsa-miR-30a-3p, hsa-miR-6754-3p, hsa-miR-7106-5p, hsa-miR-548c-3p, hsa-miR-518f-5p, hsa-miR-6129, hsa-miR-6720-5p, hsa-miR-6870-5p, hsa-miR-8076, hsa-miR-4471, hsa-miR-8067, hsa-miR-4638-3p, hsa-miR-3175, hsa-miR-301a-3p, hsa-miR-6073,
hsa-miR-519d-3p, hsa-let-7b-5p, hsa-miR-6088, hsa-miR-624-3p, hsa-miR-520e-3p, hsa-miR-7-5p, hsa-miR-920, hsa-miR-4531, hsa-miR-373-3p, hsa-let-7f-5p, hsa-miR-626, hsa-miR-574-3p, hsa-miR-4755-3p, hsa-miR-186-5p, hsa-miR-6813-5p, hsa-miR-4716-3p, hsa-miR-3609, hsa-miR-378e, hsa-miR-6895-5p, hsa-miR-6784-3p, hsa-miR-562, hsa-miR-21-5p, hsa-miR-548x-3p, hsa-miR-29c-3p, hsa-miR-5196-3p,
hsa-miR-3179, hsa-miR-548bb-3p, hsa-miR-130b-5p, hsa-miR-656-3p, hsa-miR-30c-2-3p, hsa-miR-488-3p, hsa-miR-6752-3p, hsa-miR-4534, hsa-miR-4647, hsa-miR-19a-3p, hsa-miR-4719, hsa-miR-8059, hsa-miR-3928-3p, hsa-miR-452-5p, hsa-miR-1247-5p, hsa-miR-6083, hsa-miR-6730-5p, hsa-miR-7847-3p, hsa-miR-378f, hsa-miR-194-3p, hsa-miR-29b-1-5p, hsa-miR-519c-5p, hsa-miR-3197, hsa-miR-27b-3p, hsa-miR-431-5p,
hsa-miR-6799-5p, hsa-miR-324-5p, hsa-miR-665, hsa-miR-6788-5p, hsa-miR-4451, hsa-miR-6077, hsa-miR-3668, hsa-miR-6751-3p, hsa-miR-362-3p, hsa-miR-1468-3p, hsa-miR-654-5p, hsa-miR-128-3p, hsa-miR-338-5p, hsa-let-7d-5p, hsa-miR-33a-5p, hsa-miR-190a-3p, hsa-miR-372-3p, hsa-miR-4319, hsa-miR-676-5p, hsa-miR-523-5p, hsa-miR-335-3p, hsa-miR-526a-5p, hsa-miR-3612, hsa-miR-1249-5p, hsa-miR-3672,
hsa-miR-195-5p, hsa-miR-335-5p, hsa-miR-3912-5p, hsa-miR-548aj-3p, hsa-miR-192-5p, hsa-miR-193b-3p, hsa-miR-412-3p, hsa-miR-3935, hsa-miR-4518, hsa-miR-6512-3p, hsa-miR-30e-5p, hsa-miR-3667-5p, hsa-miR-607, hsa-miR-9-5p, hsa-miR-7975, hsa-miR-3921, hsa-miR-6785-5p, hsa-miR-541-3p, hsa-miR-548l, hsa-miR-3929, hsa-miR-1277-5p, hsa-miR-4668-5p, hsa-miR-29b-3p, hsa-miR-141-3p, hsa-let-7c-5p,
hsa-miR-4434, hsa-miR-6834-5p, hsa-miR-642a-5p, hsa-miR-6134, hsa-miR-663a, hsa-miR-1261, hsa-miR-519e-5p, hsa-miR-1233-5p, hsa-miR-6851-5p, hsa-miR-337-3p, hsa-miR-744-5p, hsa-miR-3162-3p, hsa-miR-125b-5p, hsa-miR-548az-5p, hsa-miR-4797-3p, hsa-miR-3154, hsa-miR-4313, hsa-miR-3153, hsa-miR-15b-5p, hsa-miR-454-3p, hsa-miR-3924, hsa-miR-4668-3p, hsa-miR-1-3p, hsa-miR-130a-3p, hsa-miR-4303,
hsa-miR-6722-3p, hsa-miR-5011-5p, hsa-miR-7159-5p, hsa-miR-6836-5p, hsa-miR-144-3p, hsa-miR-4653-5p, hsa-miR-6875-5p, hsa-miR-93-5p, hsa-miR-4530, hsa-miR-4450, hsa-miR-1246, hsa-miR-4753-3p, hsa-miR-2110, hsa-miR-4274, hsa-miR-8485, hsa-miR-758-5p, hsa-miR-361-3p, hsa-miR-6757-3p, hsa-miR-34a-3p, hsa-miR-1910-5p, hsa-miR-6808-5p, hsa-miR-6756-5p, hsa-miR-5192, hsa-miR-92a-2-5p, hsa-miR-4709-3p,
hsa-miR-302c-3p, hsa-miR-5703, hsa-miR-3671, hsa-miR-3121-5p, hsa-miR-4436a, hsa-miR-9-3p, hsa-miR-142-5p, hsa-miR-26b-3p, hsa-miR-3925-3p, hsa-miR-4516, hsa-miR-4251, hsa-miR-4306, hsa-miR-6849-3p, hsa-miR-3977, hsa-miR-4422, hsa-miR-302e, hsa-miR-4517, hsa-miR-6769a-5p, hsa-miR-3919, hsa-miR-3126-5p, hsa-miR-3161, hsa-miR-493-3p, hsa-miR-4433a-3p, hsa-miR-3185, hsa-miR-1323,
hsa-miR-5692a, hsa-miR-6802-3p, hsa-miR-6856-5p, hsa-miR-4660, hsa-miR-7111-5p, hsa-miR-4747-5p, hsa-miR-519b-3p, hsa-miR-6858-3p, hsa-miR-378i, hsa-miR-3916, hsa-miR-766-3p, hsa-miR-4722-3p, hsa-miR-6798-5p, hsa-miR-4803, hsa-miR-6758-5p, hsa-miR-608, hsa-miR-5006-5p, hsa-miR-570-3p, hsa-miR-370-3p, hsa-miR-3122, hsa-miR-548ae-3p, hsa-miR-548aq-3p, hsa-miR-1180-5p, hsa-miR-184, hsa-miR-6779-5p,
hsa-miR-3116, hsa-miR-6508-5p, hsa-miR-4725-3p, hsa-miR-1229-3p, hsa-miR-2114-3p, hsa-miR-125a-5p, hsa-miR-24-3p, hsa-miR-4693-5p, hsa-miR-4640-5p, hsa-miR-3125, hsa-miR-143-3p, hsa-miR-199a-5p, hsa-miR-548g-5p, hsa-miR-4651, hsa-miR-6794-5p, hsa-miR-6880-5p, hsa-miR-378d, hsa-miR-548e-5p, hsa-miR-378c, hsa-miR-7113-3p, hsa-miR-4723-5p, hsa-miR-4770, hsa-miR-1294, hsa-miR-512-5p, hsa-miR-3937,
hsa-miR-136-5p, hsa-miR-512-3p, hsa-miR-5582-3p, hsa-miR-524-5p, hsa-miR-4662b, hsa-miR-302d-3p, hsa-miR-6833-5p, hsa-miR-6780a-5p, hsa-miR-494-3p, hsa-miR-8055, hsa-miR-520d-3p, hsa-miR-548ac, hsa-miR-483-3p, hsa-miR-4650-3p, hsa-miR-4692, hsa-miR-495-3p, hsa-miR-6127, hsa-miR-1199-5p, hsa-miR-6866-5p, hsa-miR-410-3p, hsa-miR-548o-3p, hsa-miR-590-5p, hsa-miR-3927-3p, hsa-miR-6832-5p, hsa-miR-3910,
hsa-miR-548h-3p, hsa-miR-4775, hsa-miR-4276, hsa-miR-4271, hsa-miR-30d-3p, hsa-miR-6884-3p, hsa-miR-302b-3p, hsa-miR-4768-3p, hsa-miR-519b-5p, hsa-miR-6804-3p, hsa-miR-6079, hsa-miR-376a-2-5p, hsa-miR-15a-5p, hsa-miR-6757-5p, hsa-miR-620, hsa-miR-4671-3p, hsa-miR-522-5p, hsa-miR-20a-5p, hsa-miR-633, hsa-miR-1470, hsa-miR-1236-3p, hsa-miR-650, hsa-miR-4756-5p, hsa-miR-17-5p, hsa-miR-6731-5p,
hsa-miR-7108-3p, hsa-miR-6499-3p, hsa-miR-3943, hsa-miR-96-5p, hsa-miR-4676-3p, hsa-miR-6133, hsa-miR-215-5p, hsa-miR-4478, hsa-miR-7158-3p, hsa-miR-4797-5p, hsa-miR-138-2-3p, hsa-miR-548ah-5p, hsa-miR-548z, hsa-miR-379-5p, hsa-miR-3714, hsa-miR-6072, hsa-miR-6883-5p, hsa-miR-142-3p, hsa-miR-548d-5p, hsa-miR-6734-3p, hsa-miR-646, hsa-miR-5698, hsa-miR-6801-3p, hsa-miR-6511b-3p, hsa-miR-205-3p,
hsa-miR-7114-3p, hsa-miR-320a-3p, hsa-miR-101-5p, hsa-miR-6769a-3p, hsa-miR-4295, hsa-miR-3157-3p, hsa-miR-548t-5p, hsa-miR-101-3p, hsa-miR-1228-3p, hsa-miR-4728-5p, hsa-miR-4750-3p, hsa-miR-4533, hsa-miR-4802-3p, hsa-miR-10a-5p, hsa-miR-6747-3p, hsa-miR-484, hsa-miR-4514, hsa-miR-7515, hsa-miR-2277-5p, hsa-miR-4690-5p, hsa-miR-3689b-3p, hsa-miR-3160-3p, hsa-miR-3074-5p, hsa-miR-4699-5p, hsa-miR-5589-3p,
hsa-miR-18a-3p, hsa-miR-203b-3p, hsa-miR-6870-3p, hsa-miR-6893-5p, hsa-miR-329-3p, hsa-miR-4752, hsa-miR-520f-3p, hsa-miR-3202, hsa-miR-4640-3p, hsa-miR-6867-5p, hsa-miR-4667-3p, hsa-miR-5691, hsa-miR-1827, hsa-miR-30c-5p, hsa-miR-339-5p, hsa-miR-130b-3p, hsa-miR-6727-3p, hsa-miR-1266-5p, hsa-miR-1270, hsa-miR-200a-3p, hsa-miR-105-5p, hsa-miR-658, hsa-miR-222-3p, hsa-miR-506-3p, hsa-miR-1273h-5p,
hsa-miR-3664-3p, hsa-miR-6823-3p, hsa-miR-29a-3p, hsa-miR-4519, hsa-miR-140-5p, hsa-miR-6089, hsa-miR-106a-3p, hsa-miR-708-5p, hsa-miR-3689d, hsa-miR-378a-3p, hsa-miR-518d-5p, hsa-miR-28-5p, hsa-miR-409-5p, hsa-miR-5196-5p, hsa-miR-6807-5p, hsa-miR-526b-3p, hsa-miR-18a-5p, hsa-miR-6085, hsa-miR-302a-5p, hsa-miR-1197, hsa-miR-511-3p, hsa-miR-590-3p, hsa-miR-3617-5p, hsa-miR-331-3p, hsa-miR-4300,
hsa-miR-4691-5p, hsa-miR-591, hsa-miR-218-5p, hsa-miR-7855-5p, hsa-miR-98-5p, hsa-miR-4726-5p, hsa-miR-483-5p, hsa-miR-422a, hsa-miR-2682-3p, hsa-miR-6891-3p, hsa-miR-520c-5p, hsa-miR-4510, hsa-miR-6749-3p, hsa-miR-196b-5p, hsa-let-7a-5p, hsa-miR-548aj-5p, hsa-miR-6831-5p, hsa-miR-1301-3p, hsa-miR-4683, hsa-miR-548d-3p, hsa-miR-4254, hsa-miR-5681a, hsa-miR-6797-5p, hsa-miR-19b-3p, hsa-miR-7852-3p,
hsa-miR-30c-1-3p, hsa-miR-539-5p, hsa-miR-5590-3p, hsa-miR-16-5p, hsa-miR-519a-5p, hsa-miR-6878-5p, hsa-miR-27a-3p, hsa-miR-485-5p, hsa-miR-6733-5p, hsa-miR-146a-5p, hsa-miR-6862-3p, hsa-miR-6770-5p, hsa-miR-6883-3p, hsa-miR-3666, hsa-miR-6810-3p, hsa-miR-378h, hsa-miR-3139, hsa-miR-8082, hsa-miR-515-5p, hsa-miR-6805-3p, hsa-miR-6876-3p, hsa-miR-5591-5p, hsa-miR-548n, hsa-miR-548aw, hsa-miR-3163,
hsa-miR-4324, hsa-miR-7853-5p, hsa-miR-592, hsa-miR-301b-3p, hsa-miR-874-3p, hsa-miR-4796-3p, hsa-miR-202-5p, hsa-miR-211-5p, hsa-miR-149-3p, hsa-miR-10b-5p, hsa-miR-6130, hsa-miR-4264, hsa-miR-625-5p, hsa-miR-345-3p, hsa-miR-6792-3p, hsa-miR-148b-3p, hsa-miR-510-5p, hsa-miR-4500, hsa-miR-7160-5p, hsa-miR-4793-5p, hsa-miR-138-5p, hsa-miR-324-3p, hsa-miR-221-3p, hsa-miR-605-3p, hsa-miR-642b-5p,
hsa-miR-4323, hsa-miR-6835-3p, hsa-miR-548j-3p, hsa-miR-3194-3p, hsa-miR-152-3p, hsa-miR-548ah-3p, hsa-miR-302a-3p, hsa-miR-877-5p, hsa-miR-92a-3p, hsa-miR-6773-3p, hsa-miR-519a-3p, hsa-miR-1305, hsa-miR-3674, hsa-miR-6859-5p, hsa-miR-6511a-3p, hsa-miR-30b-3p, hsa-miR-6781-3p, hsa-miR-520c-3p, hsa-miR-670-5p, hsa-miR-103a-2-5p, hsa-miR-4316, hsa-miR-4739, hsa-miR-1909-3p, hsa-miR-6726-5p, hsa-miR-8085,
hsa-miR-6885-3p, hsa-miR-6132, hsa-miR-4302, hsa-let-7i-5p, hsa-miR-599, hsa-miR-4777-5p, hsa-miR-145-5p, hsa-miR-6778-5p, hsa-miR-6882-5p, hsa-miR-218-2-3p, hsa-miR-548f-5p, hsa-miR-6783-5p, hsa-miR-6748-3p, hsa-miR-124-3p, hsa-miR-4732-3p, hsa-miR-7154-3p, hsa-miR-675-5p, hsa-miR-3689c, hsa-miR-4524a-3p, hsa-miR-6893-3p, hsa-miR-518e-5p, hsa-let-7e-5p, hsa-miR-4443, hsa-miR-25-5p, hsa-miR-363-5p,
hsa-miR-26b-5p, hsa-miR-3144-5p, hsa-miR-6780b-5p, hsa-miR-584-5p, hsa-miR-5000-3p, hsa-miR-615-3p, hsa-miR-22-3p, hsa-miR-4458, hsa-miR-148a-3p, hsa-miR-1303, hsa-miR-605-5p, hsa-miR-4426, hsa-miR-641, hsa-miR-421, hsa-miR-6766-5p, hsa-miR-4644, hsa-miR-6864-5p, hsa-miR-6864-3p, hsa-miR-106a-5p, hsa-miR-185-5p, hsa-miR-1321, hsa-miR-4779, hsa-miR-34a-5p, hsa-miR-6739-5p, hsa-miR-6745
